Organism: Homo sapiens
Source: DisGeNET, all sources
Class: Laboratory Procedure

Score 0.1 to 0.3 (15):
- GIPR (gastric inhibitory polypeptide receptor)
- GRB10 (growth factor receptor bound protein 10)
- MTNR1B (melatonin receptor 1B)
- PCSK1 (proprotein convertase subtilisin/kexin type 1)
- TCF7L2 (transcription factor 7 like 2)
- MADD (MAP kinase activating death domain)
- SGSM2 (small G protein signaling modulator 2)
- KANK1 (KN motif and ankyrin repeat domains 1)
- SASH1 (SAM and SH3 domain containing 1)
- TBC1D30 (TBC1 domain family member 30)
- SNX7 (sorting nexin 7)
- PANK1 (pantothenate kinase 1)
- CDKAL1 (CDKAL1 threonylcarbamoyladenosine tRNA methylthiotransferase)
- ARAP1 (ArfGAP with RhoGAP domain, ankyrin repeat and PH domain 1)
- SLC30A8 (solute carrier family 30 member 8)

Disease: Insulin measurement
UMLS: C0202098
